ceramide translocation
Sus scrofa, Gene Ontology annotations

The movement of a ceramide molecule from one leaflet of a membrane bilayer to the opposite leaflet.

Identifier: GO:0099040
Parent terms: is a ceramide transport; is a sphingolipid translocation
Aspect: biological process
Evidence codes: IBA biological aspect of ancestor; IEA electronic annotation

Genes annotated directly (3):
- ABCA2 (ATP binding cassette subfamily A member 2): involved in, IEA
- A0A287AE00: involved in, IBA
- ABCB1 (ATP-binding cassette, sub-family B (MDR/TAP), member 1): involved in, IBA
